Organism: Mus musculus
Source: Alliance of Genome Resources curated wild-type expression
Aspect: anatomical structure

Genes expressed here (140):
- Gsk3b (glycogen synthase kinase 3 beta): (TS28, knock-in reporter)
- S100b (S100 protein, beta polypeptide, neural): (TS24, immunohistochemistry) PMID:19679874
- Rimkla (ribosomal modification protein rimK-like family member A): (TS28, RNA in situ) PMID:21454531
- Ngrn (neugrin, neurite outgrowth associated): (TS28, RNA in situ) PMID:11118320
- Eepd1 (endonuclease/exonuclease/phosphatase family domain containing 1): (TS21, RT-PCR) PMID:16139508
- Snx3 (sorting nexin 3): (TS28, RNA in situ) PMID:20817026
- Mtmr2 (myotubularin related protein 2): (TS28, knock-in reporter); (TS28, RNA in situ) PMID:12045210
- Hoxb5 (homeobox B5): (TS23, immunohistochemistry) PMID:8930688; (TS26, immunohistochemistry) PMID:8930688
- Gad2 (glutamic acid decarboxylase 2): (TS28, immunohistochemistry) PMID:23044470; (TS21, immunohistochemistry) PMID:23044470; 3 more
- Epha4 (Eph receptor A4): (TS23, RNA in situ) PMID:7609620; (TS27, RNA in situ) PMID:9789074
- Tgfbr1 (transforming growth factor, beta receptor I): (TS28, knock-in reporter)
- Reln (reelin): (TS28, RNA in situ) PMID:9182958; (TS28, RNA in situ) PMID:9337136; 1 more
- Mnx1 (motor neuron and pancreas homeobox 1): (TS20, immunohistochemistry) PMID:20646169; (TS20, immunohistochemistry) PMID:12842915; 2 more
- Inka2 (inka box actin regulator 2): (TS28, RNA in situ) PMID:34296073; (TS22, RNA in situ) PMID:34296073
- Foxb1 (forkhead box B1): (TS22, knock-in reporter) PMID:9136764; (TS20, knock-in reporter) PMID:9136764; 3 more
- Nalcn (sodium leak channel, non-selective): (TS28, RNA in situ) PMID:17448995
- Kcnip1 (Kv channel-interacting protein 1): (TS28, RNA in situ) PMID:16112838
- Stx12 (syntaxin 12): (TS22, immunohistochemistry) PMID:12172780
- Nefl (neurofilament, light polypeptide): (TS28, immunohistochemistry) PMID:22157617
- Spire1 (spire type actin nucleation factor 1): (TS22, RNA in situ) PMID:20723621
- Olig2 (oligodendrocyte transcription factor 2): (TS28, immunohistochemistry) PMID:34296073
- Chat (choline O-acetyltransferase): (TS20, immunohistochemistry) PMID:21651972; (TS22, immunohistochemistry) PMID:21651972; 3 more
- Thy1 (thymus cell antigen 1, theta): (TS26, immunohistochemistry) PMID:18675571
- Fstl1 (follistatin-like 1): (TS27, RNA in situ) PMID:19595790; (TS28, RNA in situ) PMID:19595790
- Nefh (neurofilament, heavy polypeptide): (TS27, immunohistochemistry) PMID:15944387
- Lsamp (limbic system-associated membrane protein): (TS28, knock-in reporter) PMID:24633737; (TS28, RNA in situ) PMID:9221918; 1 more
- Epha3 (Eph receptor A3): (TS20, RNA in situ) PMID:8812059
- Nova1 (NOVA alternative splicing regulator 1): (TS27, immunohistochemistry) PMID:9789075
- Chodl (chondrolectin): (TS28, immunohistochemistry) PMID:20019802
- Sncg (synuclein, gamma): (TS28, RNA in situ) PMID:9801372; (TS20, RNA in situ) PMID:9801372
- Fgf9 (fibroblast growth factor 9): (TS20, RNA in situ) PMID:10474167; (TS22, RNA in situ) PMID:10474167
- Uchl1 (ubiquitin carboxy-terminal hydrolase L1): (TS28, knock-in reporter)
- Ppp1r1c (protein phosphatase 1, regulatory inhibitor subunit 1C): (TS21, RNA in situ) PMID:16139508; (TS21, RT-PCR) PMID:16139508
- Ppm1f (protein phosphatase 1F (PP2C domain containing)): (TS28, knock-in reporter)
- Retreg1 (reticulophagy regulator 1): (TS28, immunohistochemistry) PMID:19838196
- Kcnip4 (Kv channel interacting protein 4): (TS28, RNA in situ) PMID:16112838
- Sema3a (sema domain, immunoglobulin domain (Ig), short basic domain, secreted, (semaphorin) 3A): (TS20, RNA in situ) PMID:8812066
- Als2 (alsin Rho guanine nucleotide exchange factor): (TS28, knock-in reporter) PMID:15686953
- Bsg (basigin): (TS28, RNA in situ) PMID:9572580
- Hrk (harakiri, BCL2 interacting protein (contains only BH3 domain)): (TS26, RNA in situ) PMID:9555074
- Ncs1 (neuronal calcium sensor 1): (TS28, RNA in situ) PMID:9030700
- Mef2d (myocyte enhancer factor 2D): (TS21, RNA in situ) PMID:8614558; (TS28, RNA in situ) PMID:8614558
- Cadm1 (cell adhesion molecule 1): (TS24, RNA in situ) PMID:11711859
- Adamts5 (ADAM metallopeptidase with thrombospondin type 1 motif 5): (TS28, knock-in reporter)
- Adcy1 (adenylate cyclase 1): (TS21, RNA in situ) PMID:20692345; (TS23, RNA in situ) PMID:20692345; 3 more
- Synm (synemin, intermediate filament protein): (TS27, immunohistochemistry) PMID:16817202; (TS25, immunohistochemistry) PMID:16817202
- Smn1 (survival motor neuron 1): (TS28, immunohistochemistry) PMID:10655542
- Id4 (inhibitor of DNA binding 4): (TS22, RNA in situ) PMID:8989524
- Foxp1 (forkhead box P1): (TS21, immunohistochemistry) PMID:25943695; (TS27, RNA in situ) PMID:12711548
- Hspb3 (heat shock protein family B (small) member 3): (TS28, immunohistochemistry) PMID:27567740
- Tardbp (TAR DNA binding protein): (TS28, knock-in reporter) PMID:20040602
- Tnmd (tenomodulin): (TS28, RNA in situ) PMID:11357195
- Lmbr1l (limb region 1 like): (TS28, knock-in reporter)
- Ptprg (protein tyrosine phosphatase receptor type G): (TS27, knock-in reporter) PMID:16782895
- Gjc2 (gap junction protein, gamma 2): (TS28, RNA in situ) PMID:11160382
- Gaa (glucosidase, alpha, acid): (TS28, RNA in situ) PMID:10233847
- Rgma (repulsive guidance molecule family member A): (TS22, RNA in situ) PMID:14985445
- Kcnip3 (Kv channel interacting protein 3, calsenilin): (TS28, RNA in situ) PMID:34296073; (TS28, RNA in situ) PMID:16112838
- Arl4a (ADP-ribosylation factor-like 4A): (TS22, RNA in situ) PMID:10980193
- Lhx3 (LIM homeobox protein 3): (TS21, immunohistochemistry) PMID:25943695; (TS25, knock-in reporter) PMID:29508544; 4 more
- Slc32a1 (solute carrier family 32 (GABA vesicular transporter), member 1): (TS28, immunohistochemistry) PMID:23044470; (TS25, immunohistochemistry) PMID:23044470; 3 more
- Grm3 (glutamate receptor, metabotropic 3): (TS28, knock-in reporter)
- Casp3 (caspase 3): (TS22, immunohistochemistry) PMID:32244588
- Ntf3 (neurotrophin 3): (TS21, RNA in situ) PMID:8764654
- Sox10 (SRY (sex determining region Y)-box 10): (TS20, knock-in reporter) PMID:12842915
- Nell2 (NEL-like 2): (TS20, RNA in situ) PMID:26586761
- Wwox (WW domain-containing oxidoreductase): (TS27, immunohistochemistry) PMID:15026124; (TS28, immunohistochemistry) PMID:15026124
- Golgb1 (golgin B1): (TS28, immunohistochemistry) PMID:19838196
- Slc1a3 (solute carrier family 1 (glial high affinity glutamate transporter), member 3): (TS21, immunohistochemistry) PMID:9364068; (TS23, immunohistochemistry) PMID:9364068
- Prss12 (serine protease 12 neurotrypsin (motopsin)): (TS28, knock-in reporter); (TS28, RNA in situ) PMID:10095086
- Srgap1 (SLIT-ROBO Rho GTPase activating protein 1): (TS21, RNA in situ) PMID:19137586; (TS20, RNA in situ) PMID:19137586
- Lmo4 (LIM domain only 4): (TS25, RNA in situ) PMID:10512198
- Cadps2 (Ca2+-dependent activator protein for secretion 2): (TS28, immunohistochemistry) PMID:16506193
- Slc12a5 (solute carrier family 12, member 5): (TS28, immunohistochemistry) PMID:23044470; (TS25, immunohistochemistry) PMID:23044470; 3 more
- Isl2 (insulin related protein 2 (islet 2)): (TS24, immunohistochemistry) PMID:12842915; (TS22, immunohistochemistry) PMID:12842915; 6 more
- Slc7a8 (solute carrier family 7 (cationic amino acid transporter, y+ system), member 8): (TS28, knock-in reporter)
- Rtn4r (reticulon 4 receptor): (TS28, RNA in situ) PMID:14664809
- Cdh6 (cadherin 6): (TS24, RNA in situ) PMID:9675053; (TS22, RNA in situ) PMID:9675053
- Zeb2 (zinc finger E-box binding homeobox 2): (TS28, RNA in situ) PMID:15006694
- Tpp1 (tripeptidyl peptidase I): (TS28, knock-in reporter)
- Mapkapk2 (MAP kinase-activated protein kinase 2): (TS28, knock-in reporter)
- Stat3 (signal transducer and activator of transcription 3): (TS27, immunohistochemistry) PMID:15366002
- Rora (RAR-related orphan receptor alpha): (TS28, immunohistochemistry) PMID:14966198; (TS28, RNA in situ) PMID:14966198
- Fig4 (FIG4 phosphoinositide 5-phosphatase): (TS28, RNA in situ) PMID:22157617
- Celsr2 (cadherin, EGF LAG seven-pass G-type receptor 2): (TS28, RNA in situ) PMID:34983065; (TS28, knock-in reporter) PMID:34983065; 2 more
- Nrg1 (neuregulin 1): (TS22, immunohistochemistry) PMID:20610754
- Fgfr3 (fibroblast growth factor receptor 3): (TS28, RNA in situ) PMID:34296073
- Atp1a3 (ATPase, Na+/K+ transporting, alpha 3 polypeptide): (TS24, RNA in situ) PMID:8203495
- Gfra4 (glial cell line derived neurotrophic factor family receptor alpha 4): (TS28, RNA in situ) PMID:10860579
- Hoxc8 (homeobox C8): (TS28, immunohistochemistry) PMID:1971213
- Clu (clusterin): (TS28, RNA in situ) PMID:18620027
- Nes (nestin): (TS21, immunohistochemistry) PMID:24412234
- Cacna1c (calcium channel, voltage-dependent, L type, alpha 1C subunit): (TS28, knock-in reporter)
- Slc6a1 (solute carrier family 6 (neurotransmitter transporter, GABA), member 1): (TS23, immunohistochemistry) PMID:24412234; (TS24, immunohistochemistry) PMID:24412234; 4 more
- Lhx1 (LIM homeobox protein 1): (TS21, immunohistochemistry) PMID:25943695; (TS21, immunohistochemistry) PMID:20692345
- Dst (dystonin): (TS22, RNA in situ) PMID:11514586
- Nkx6-1 (NK6 homeobox 1): (TS21, immunohistochemistry) PMID:25943695; (TS20, immunohistochemistry) PMID:10862150
- Etv1 (ets variant 1): (TS21, immunohistochemistry) PMID:25943695
- Nova2 (NOVA alternative splicing regulator 2): (TS27, immunohistochemistry) PMID:9789075
- Fzd8 (frizzled class receptor 8): (TS28, knock-in reporter)
- Rbfox3 (RNA binding protein, fox-1 homolog (C. elegans) 3): (TS28, immunohistochemistry) PMID:1483388
- Postn (periostin, osteoblast specific factor): (TS24, immunohistochemistry) PMID:18040074
- Vegfb (vascular endothelial growth factor B): (TS28, RNA in situ) PMID:8602835
- Sema3c (sema domain, immunoglobulin domain (Ig), short basic domain, secreted, (semaphorin) 3C): (TS23, RNA in situ) PMID:8812066; (TS20, RNA in situ) PMID:8812066
- Nr3c2 (nuclear receptor subfamily 3, group C, member 2): (TS28, immunohistochemistry) PMID:11338179; (TS27, immunohistochemistry) PMID:11338179
- Gad1 (glutamate decarboxylase 1): (TS20, immunohistochemistry) PMID:23044470; (TS21, immunohistochemistry) PMID:23044470; 3 more
- Nrp2 (neuropilin 2): (TS21, RNA in situ) PMID:15869472
- Spire2 (spire type actin nucleation factor 2): (TS22, RNA in situ) PMID:20723621
- Gpr3 (G-protein coupled receptor 3): (TS28, knock-in reporter)
- Rtn4 (reticulon 4): (TS20, RNA in situ) PMID:20573699; (TS21, immunohistochemistry) PMID:20573699; 3 more
- Mmp16 (matrix metallopeptidase 16): (TS28, knock-in reporter)
- Thsd7b (thrombospondin, type I, domain containing 7B): (TS21, RT-PCR) PMID:16139508; (TS21, RNA in situ) PMID:16139508
- Calca (calcitonin/calcitonin-related polypeptide, alpha): (TS24, immunohistochemistry) PMID:26403381; (TS22, immunohistochemistry) PMID:26403381; 4 more
- Lifr (LIF receptor alpha): (TS20, RNA in situ) PMID:9454853
- Pdgfa (platelet derived growth factor, alpha): (TS23, RNA in situ) PMID:9620692
- Slc6a11 (solute carrier family 6 (neurotransmitter transporter, GABA), member 11): (TS26, immunohistochemistry) PMID:24412234; (TS23, immunohistochemistry) PMID:24412234; 6 more
- Scg5 (secretogranin V): (TS28, RNA in situ) PMID:7824189
- Atp8a1 (ATPase phospholipid transporting 8A1): (TS28, knock-in reporter)
- Acly (ATP citrate lyase): (TS28, knock-in reporter) PMID:14662765
- Ret (ret proto-oncogene): (TS28, RNA in situ) PMID:10860579; (TS20, RNA in situ) PMID:9454853
- Epha5 (Eph receptor A5): (TS22, RNA in situ) PMID:9221918; (TS28, RNA in situ) PMID:9221918; 3 more
- Fzd1 (frizzled class receptor 1): (TS28, knock-in reporter)
- Fzd10 (frizzled class receptor 10): (TS28, knock-in reporter)
- Ptch2 (patched 2): (TS28, knock-in reporter)
- Hspb1 (heat shock protein family B (small) member 1): (TS21, RT-PCR) PMID:15122254
- Isl1 (ISL1 transcription factor, LIM/homeodomain): (TS22, immunohistochemistry) PMID:21651972; (TS22, immunohistochemistry) PMID:20646169; 11 more
- Adgrb2 (adhesion G protein-coupled receptor B2): (TS28, knock-in reporter)
- Adipor2 (adiponectin receptor 2): (TS28, knock-in reporter)
- Spock3 (sparc/osteonectin, cwcv and kazal-like domains proteoglycan 3): (TS20, RNA in situ) PMID:25138526
- Erbb2 (erb-b2 receptor tyrosine kinase 2): (TS27, immunohistochemistry) PMID:7887448
- Reg3b (regenerating islet-derived 3 beta): (TS27, RNA in situ) PMID:21681751
- Sema6c (sema domain, transmembrane domain (TM), and cytoplasmic domain, (semaphorin) 6C): (TS28, knock-in reporter)
- Id2 (inhibitor of DNA binding 2): (TS22, RNA in situ) PMID:8989524
- F2r (coagulation factor II thrombin receptor): (TS28, immunohistochemistry) PMID:10952021
- Pirt (phosphoinositide-interacting regulator of transient receptor potential channels): (TS21, RNA in situ) PMID:16139508; (TS21, RT-PCR) PMID:16139508
- Grk5 (G protein-coupled receptor kinase 5): (TS28, knock-in reporter)
- Ppm1g (protein phosphatase 1G (formerly 2C), magnesium-dependent, gamma isoform): (TS28, knock-in reporter)
- Rorb (RAR-related orphan receptor beta): (TS28, RNA in situ) PMID:14966198
- Nr2c2 (nuclear receptor subfamily 2, group C, member 2): (TS22, RNA in situ) PMID:9006963
- Jun (Jun proto-oncogene, AP-1 transcription factor subunit): (TS27, immunohistochemistry) PMID:15944387

Structure: spinal cord ventral horn
Identifier: EMAPA:35794
Parent terms: part of spinal cord gray matter
